Organism: Homo sapiens
Source: GenCC gene-disease validity submissions

Genes (1):
- TRIM32 (tripartite motif containing 32): limited (autosomal recessive, ClinGen) PMID:16606853; strong (autosomal recessive, Labcorp Genetics (formerly Invitae)) PMID:281728 PMID:16606853; limited (autosomal recessive, G2P) PMID:16606853; limited (autosomal recessive, PanelApp Australia) PMID:16606853; 1 more

Disease: Bardet-Biedl syndrome 11
Identifier: MONDO:0014439
